Phenotype: Regional abnormality of skin
Species: Homo sapiens
Database: Human Phenotype Ontology gene annotations
Description: An abnormality of the skin that is restricted to a particular body region.
Identifier: HP:0011356
Parent terms: is a Abnormal skin morphology
Child terms with annotated genes: Pterygium (52); Abnormal dermatoglyphics (339); Cutis gyrata of scalp (6); Prominent digit pad (54); Knuckle pad (9); Urate tophus (1); Abnormal skin morphology of the palm (435); Abnormal periungual morphology (29); Palmoplantar pustulosis (3); Abnormality of the plantar skin of foot (168); Pretibial myxedema (1)
Further genes annotated only to more specific terms: 572

Genes with this phenotype in their diseases (2):
- GSN (gelsolin): AGel amyloidosis (ORPHA:85448, frequent)
- LDHA (lactate dehydrogenase A): Glycogen storage disease due to lactate dehydrogenase M-subunit deficiency (ORPHA:284426, frequent)
